GO term: thyroid hormone metabolic process
Species: Xenopus tropicalis
Database: Gene Ontology annotations
Description: The chemical reactions and pathways involving any of the compounds secreted by the thyroid gland, largely thyroxine and triiodothyronine.
Identifier: GO:0042403
Synonyms: thyroid hormone metabolism
Parent terms: is a modified amino acid metabolic process; is a phenol-containing compound metabolic process; is a hormone metabolic process
Child terms with annotated genes: thyroid hormone generation (5); thyroid hormone catabolic process (2)
Aspect: biological process
Evidence codes: IBA biological aspect of ancestor; IEA electronic annotation

Genes annotated directly (4):
- crym (crystallin mu): involved in, IBA
- dio3 (deiodinase, iodothyronine, type 3): involved in, IBA
- dio1 (deiodinase, iodothyronine type 1): involved in, IBA
- dio2 (deiodinase, iodothyronine, type 2): acts upstream of or within, IEA | involved in, IBA

Further genes annotated to more specific terms (5):
- tpo (thyroid peroxidase)
- duox2 (dual oxidase 2)
- slc5a5 (solute carrier family 5 member 5)
- tg (thyroglobulin)
- duox1 (dual oxidase 1)
